Disease: cystadenoma
Species: Xenopus tropicalis
Database: Alliance of Genome Resources disease annotations
Description: An adenoma that forms a cyst.
Identifier: DOID:2634
Synonyms: cystadenomas; cystoma
Parent terms: is a adenoma; is a Cystic, Mucinous, and Serous Neoplasms
Evidence codes: IEA electronic annotation

Associated genes (1):
- daxx (death-associated protein 6): marker via orthology, IEA based on DAXX (Hsa)
